# immunological synapse formation

Organism: Macaca mulatta
Source: Gene Ontology annotations
Aspect: biological process
Evidence codes: IBA biological aspect of ancestor; IEA electronic annotation

The formation of an area of close contact between a lymphocyte (T-, B-, or natural killer cell) and a target cell through the clustering of particular signaling and adhesion molecules and their associated membrane rafts on both the lymphocyte and target cell, which facilitates activation of the lymphocyte, transfer of membrane from the target cell to the lymphocyte, and in some situations killing of the target cell through release of secretory granules and/or death-pathway ligand-receptor interaction.

Genes annotated directly (4):
- CD6 (CD6 molecule): involved in, IEA
- CD81 (CD81 molecule): involved in, IEA
- MSN (moesin): involved in, IEA
- PRF1 (perforin 1): involved in, IBA; IEA

Identifier: GO:0001771
Synonyms: formation of immunological synapse
Parent terms: is a cell-cell recognition; part of lymphocyte activation
